Organism: Mus musculus
Source: MSigDB 2026.2.Mm, Mammalian Phenotype Ontology

Members (19):
Cacna1a, Ajap1, Gabrb3, Gsg1l, Sptbn2, Slc17a6, Scamp5, S1pr2, Lrrc4b, Gpr88, Srr, Syn3, Pclo, Nlgn3, Dgkg, Cltb, Eif4ebp2, Grm6, Camk4

Gene list: MP_INCREASED_EXCITATORY_POSTSYNAPTIC_CURRENT_AMPLITUDE
increase in the size (height or maximum displacement) of the evoked excitatory postsynaptic current wave
Exact source: MP:0011269
